Organism: Mus musculus
Source: miEAA, NPInter mature

microRNAs (5):
- mmu-miR-297b-3p
- mmu-miR-297a-5p
- mmu-miR-297c-3p
- mmu-miR-26b-3p
- mmu-miR-874-3p

microRNA set: Med20
